Organism: Homo sapiens
Source: ChEA3 tissue library, hematopoietic
Content: genes co-expressed with the factor in samples of this tissue

Co-expressed genes (300):
SSTR2, MOGAT3, FBXO27, DRAXIN, CHST6, SCRG1, MYH7B, PDE4C, CTRC, TSPAN10, CA5A, HAMP, CHST5, ADAM29, MARVELD3, TCF23, MYO15A, RIMS2, TACC2, MAS1, PCDHB1, SLC29A4, DACT3, PLA2G4C, P2RX5-TAX1BP3,
CYP4F8, GGT6, USHBP1, BMPR1A, CACNA1A, ZNF382, SLC28A2, CAMK2B, PLPP2, GLB1L3, TLCD2, AC073065.3, NPFFR1, HMGB1P39, SH2D3A, CATSPERG, SAMD5, VSTM4, CA6, FUT2, DNAL1, C2orf92, PRSS27, MRPS17P1, PRKN,
ZNF483, PRR27, MOBP, RP1-296G17.3, Z97634.3, AP4S1, SLC1A6, OPA3, CFAP74, ZNF969P, CPT1C, TMEM130, CCDC198, ZNF713, RSPH10B2, WTIP, PTGIR, RSPH10B, TYRO3, KIR3DX1, ZNF793, MPLKIP, SLC47A1, SLC7A14, SYNPO2L,
FBXO48, ZNF843, HCAR1, MIR9-1HG, ZNF774, DMWD, PTGR2, SULT2A1, C5AR2, HAP1, IQANK1, DSG3, KSR2, RP11-382D8.5, FAM3A, RPLP0P2, AC016712.1, ATCAY, TSLIG3C, SYP, DENND2A, GTF2IRD2, SLC52A1, EFCAB12, PCDHGA8,
ZBTB8B, SCN3B, GALR1, RFTN2, ARPIN, MAPT, GHR, LGI1, SPIRE2, MTFMT, ADAMTS4, FITM2, SCIN, CCR4, TTYH1, PCDHA9, SOX13, RNF207, C3orf70, RGS9, PROSER3, PKD1L2, CTC-543D15.1, LRRC36, MDS2,
ARHGEF4, COLEC12, PGBD5, ANKS4B, LRRC74B, SIM2, ITIH5, YWHAQP5, ATP6V0D2, OTUD7B, STRA6, ANKS1B, FOXP2, HES2, PPP5D1P, RP11-286N22.8, RP11-229P13.2, RP1-34L19.1, DDX25, CYP2B7P, SLC24A2, FER1L4, ASB18, CCDC27, TMPRSS7,
PIGR, TMEM145, RP11-354K4.1, MANSC1, RERG, GREB1, SEC14L6, KCTD19, PNLIPP1, TRIM72, TRPV3, TNNT2, RP11-484L7.1, MTHFD2P1, SLC14A2, RP13-130D24.1, PTPN3, ZBTB8A, CTD-2206N4.4, AC110926.4, SLITRK2, DMC1, RBM22P2, HSPA4L, A1BG,
AMD1P4, ONECUT3, SLC1A2, ZNF527, ZNF674, MOCS3, IYD, SVOP, SLC51A, CEP126, CFAP221, GALNT16, SLC16A10, MAST1, ZNF320, KCNG4, NPHP1, TRIM16L, KCNJ5, ZNF556, RND1, OPRD1, MGAT4C, BCAS4, ST8SIA1,
POPDC1, PCDHA4, CCNB3P1, AACS, LRRC74BNL, CYP1A2, SLC25A34, TTC16, ANKRD62, AKR1D1, AL049794.1, AC009967.3, RP11-15G8.1, TMEM213, PRELP, PRR19, CCL16, LASP1NB, LRTM1, RP11-809N15.3, TRIM73, CCDC40, PGBD4, ACOXL, SLC60A2,
STMND1, DISP2, GABRG3, MS4A10, NOS1, DMBT1L1, CX3CL1, WNK4, EYS, RP11-339B9.1, GALNT9, ABCB5, CCBE1, CCDC142, FRMPD1, GTF2IRD1, DNAH7, XKR4, LHFPL5, ZDHHC8BP, ADGRF1, DENND2C, DAPK2, ASGR1, CIBAR1P2,
NANOG, TMEM134, GJC1, KLB, HFE, TMC7, RBFOX3, HERC2P8, HMGB1P8, ZNF383, PDP2, RP11-111M22.2, FAM227A, MPV17L, IL12RB1, RP11-231P20.2, UQCRHL, ZFP14, LYPD5, ZNF716, SPATA17, STRC, WNT9B, FFAR2, SHISA9,
SPATA6L, MORN3, KCNH6, KCNE4, LEP, PLXNA3, HERC2P5, NUPR1, SHH, BPIFB1, RP11-347C12.3, RP5-961K14.2, FBLIM1, TRPM4, MARCKSL1P2, LIPG, KLHL35, STAC2, ZNF385C, KCNJ6, FAM110D, LINC03042, CTC-281F24.3, CELA2A, NUGGC

Transcription factor: TFAP4 (transcription factor AP-4)
